Organism: Rattus norvegicus
Source: Gene Ontology annotations
Aspect: biological process
Evidence codes: IDA direct assay; IEA electronic annotation; IMP mutant phenotype; ISO sequence orthology; ISS sequence or structural similarity

Genes annotated directly (7):
- Ace (angiotensin I converting enzyme): involved in, IDA PMID:1750504
- Lrp1 (LDL receptor related protein 1): involved in, IEA
- Pdgfa (platelet derived growth factor subunit A): involved in, ISS; ISO
- Plau (plasminogen activator, urokinase): involved in, ISO
- Plxna1 (plexin A1): acts upstream of or within, ISO
- Sorl1 (sortilin related receptor 1): involved in, IEA; ISO
- Tacr1 (tachykinin receptor 1): involved in, IMP PMID:21777465

Further genes annotated to more specific terms (132):
- Adamts1 (ADAM metallopeptidase with thrombospondin type 1 motif, 1)
- Adipoq (adiponectin, C1Q and collagen domain containing)
- Ager (advanced glycosylation end product-specific receptor)
- Agt (angiotensinogen)
- Aif1 (allograft inflammatory factor 1)
- Apex1 (apurinic/apyrimidinic endodeoxyribonuclease 1)
- Arpc2 (actin related protein 2/3 complex, subunit 2)
- Atp7a (ATPase copper transporting alpha)
- Bcl2 (BCL2, apoptosis regulator)
- Bmpr1a (bone morphogenetic protein receptor type 1A)
- Camk2d (calcium/calmodulin-dependent protein kinase II delta)
- Cav1 (caveolin 1)
- Ccl5 (C-C motif chemokine ligand 5)
- Ccn4 (cellular communication network factor 4)
- Coro1b (coronin 1B)
- Crk (CRK proto-oncogene, adaptor protein)
- Cyp1b1 (cytochrome P450, family 1, subfamily b, polypeptide 1)
- Ddr2 (discoidin domain receptor tyrosine kinase 2)
- Dock4 (dedicator of cytokinesis 4)
- Dock5 (dedicator of cytokinesis 5)
- Dock7 (dedicator of cytokinesis 7)
- Drd4 (dopamine receptor D4)
- Egr1 (early growth response 1)
- F3 (coagulation factor III, tissue factor)
- Fat1 (FAT atypical cadherin 1)
- Fga (fibrinogen alpha chain)
- Fgf9 (fibroblast growth factor 9)
- Foxo4 (forkhead box O4)
- Gja1 (gap junction protein, alpha 1)
- Gna12 (G protein subunit alpha 12)
- Gna13 (G protein subunit alpha 13)
- Gper1 (G protein-coupled estrogen receptor 1)
- Gstp1 (glutathione S-transferase pi 1)
- Has2 (hyaluronan synthase 2)
- Hdac4 (histone deacetylase 4)
- Hmgb1 (high mobility group box 1)
- Igf1 (insulin-like growth factor 1)
- Igfbp3 (insulin-like growth factor binding protein 3)
- Igfbp5 (insulin-like growth factor binding protein 5)
- Il18 (interleukin 18)
- Il6st (interleukin 6 cytokine family signal transducer)
- Ilk (integrin-linked kinase)
- Iqgap1 (IQ motif containing GTPase activating protein 1)
- Itga2 (integrin subunit alpha 2)
- Itgb3 (integrin subunit beta 3)
- Kcnn4 (potassium calcium-activated channel subfamily N member 4)
- Lpar1 (lysophosphatidic acid receptor 1)
- Map3k7 (mitogen activated protein kinase kinase kinase 7)
- Mdk (midkine)
- Mdm2 (MDM2 proto-oncogene)
- Mef2c (myocyte enhancer factor 2C)
- Mif (macrophage migration inhibitory factor)
- Mir125a (microRNA 125a)
- Mir135b (microRNA 135b)
- Mir137 (microRNA 137)
- Mir140 (microRNA 140)
- Mir143 (microRNA 143)
- Mir146a (microRNA 146a)
- Mir182 (microRNA 182)
- Mir20a (microRNA 20a)
- Mir21 (microRNA 21)
- Mir214 (microRNA 214)
- Mir218-1 (microRNA 218-1)
- Mir218-2 (microRNA 218-2)
- Mir221 (microRNA 221)
- Mir223 (microRNA 223)
- Mir26a1 (microRNA 26a-1)
- Mir322 (microRNA 322)
- Mir322-2 (microRNA mir-322-2)
- Mir34a (microRNA 34a)
- Mir448 (microRNA 448)
- Mir451a (microRNA 451a)
- Mir499a (microRNA 499a)
- Mir503 (microRNA 503)
- Mir503-2 (microRNA mir-503-2)
- Mir665 (microRNA 665)
- Mirlet7b (microRNA let-7b)
- Mmp1 (matrix metallopeptidase 1)
- Myc (MYC proto-oncogene, bHLH transcription factor)
- Myh9 (myosin, heavy chain 9)
- Myo5a (myosin VA)
- Myocd (myocardin)
- Ndrg4 (NDRG family member 4)
- Nfe2l2 (NFE2 like bZIP transcription factor 2)
- Nox1 (NADPH oxidase 1)
- Nox4 (NADPH oxidase 4)
- Nr4a3 (nuclear receptor subfamily 4, group A, member 3)
- Nrp1 (neuropilin 1)
- P2ry2 (purinergic receptor P2Y2)
- P2ry6 (pyrimidinergic receptor P2Y6)
- Pak1 (p21 (RAC1) activated kinase 1)
- Park7 (Parkinsonism associated deglycase)
- Pcsk5 (proprotein convertase subtilisin/kexin type 5)
- Pde4d (phosphodiesterase 4D)
- Pdgfb (platelet derived growth factor subunit B)
- Pdgfd (platelet derived growth factor D)
- Pdgfrb (platelet derived growth factor receptor beta)
- Pgr (progesterone receptor)
- Postn (periostin)
- Ppard (peroxisome proliferator-activated receptor delta)
- Pparg (peroxisome proliferator-activated receptor gamma)
- Ppargc1a (PPARG coactivator 1 alpha)
- Prkg1 (protein kinase cGMP-dependent 1)
- Ptger4 (prostaglandin E receptor 4)
- Ptk2 (protein tyrosine kinase 2)
- Ptpn1 (protein tyrosine phosphatase, non-receptor type 1)
- Rab5a (RAB5A, member RAS oncogene family)
- Rab5al1 (Rab5a, member RAS oncogene family-like 1)
- Rapgef3 (Rap guanine nucleotide exchange factor 3)
- Rapgef4 (Rap guanine nucleotide exchange factor 4)
- Rapgef5 (Rap guanine nucleotide exchange factor 5)
- Rapgefl1 (Rap guanine nucleotide exchange factor like 1)
- Rbpj (recombination signal binding protein for immunoglobulin kappa J region)
- Rhoa (ras homolog family member A)
- Rps6kb1 (ribosomal protein S6 kinase B1)
- S100a11 (S100 calcium binding protein A11)
- S1pr2 (sphingosine-1-phosphate receptor 2)
- Sema6d (semaphorin 6D)
- Serpine1 (serpin family E member 1)
- Slit2 (slit guidance ligand 2)
- Smo (smoothened, frizzled class receptor)
- Src (SRC proto-oncogene, non-receptor tyrosine kinase)
- Ssh1 (slingshot protein phosphatase 1)
- Stat5b (signal transducer and activator of transcription 5B)
- Tafa5 (TAFA chemokine like family member 5)
- Tert (telomerase reverse transcriptase)
- Tlr2 (toll-like receptor 2)
- Tlr4 (toll-like receptor 4)
- Tpm1 (tropomyosin 1)
- Trib1 (tribbles pseudokinase 1)
- Vtn (vitronectin)
- Xbp1 (X-box binding protein 1)

GO term: regulation of smooth muscle cell migration
Any process that modulates the frequency, rate or extent of smooth muscle cell migration.
Identifier: GO:0014910
Parent terms: is a regulation of cell migration
Regulates: regulates smooth muscle cell migration
Child terms with annotated genes: positive regulation of smooth muscle cell migration (90); negative regulation of smooth muscle cell migration (51); regulation of smooth muscle cell chemotaxis (10); regulation of vascular associated smooth muscle cell migration (67)
